Disease: Fanconi anemia complementation group A
Species: Mus musculus
Database: Alliance of Genome Resources disease annotations
Description: A Fanconi anemia that has material basis in homozygous or compound heterozygous mutation in the FANCA gene on chromosome 16q24.
Identifier: DOID:0111095
Synonyms: FANCA; FANCA-RELATED CONDITION; FANCONI ANEMIA, GROUP A
Parent terms: is a autosomal recessive disease; is a Fanconi anemia
Evidence codes: IEA electronic annotation; TAS traceable author statement

Associated genes (1):
- Fanca (Fanconi anemia, complementation group A): implicated, TAS (Fanca<tm1Faw>) PMID:10915769; TAS (Fanca<tm1.1Wong>) PMID:12913077; TAS (Fanca<tm1Wong>) PMID:12913077 | implicated via orthology, IEA based on FANCA (Hsa)
